# UNII-EWP54G0J8F

Organism: Homo sapiens
Source: DSigDB
Evidence: text mining of abstracts

Genes named with it (1):
- KSR1 (kinase suppressor of ras 1): PMID 20602528, 22362803, 21149620, 22908166, 20097165, 22651799
